# blastocyst formation

Organism: Sus scrofa
Source: Gene Ontology annotations
Aspect: biological process
Evidence codes: IEA electronic annotation; ISS sequence or structural similarity

The initial formation of a blastocyst from a solid ball of cells known as a morula.

Genes annotated directly (2):
- FURIN (furin, paired basic amino acid cleaving enzyme): involved in, IEA
- ZP3 (zona pellucida glycoprotein 3): involved in, IEA; ISS

Further genes annotated to more specific terms (5):
TFAP2C, CNOT3, HAND1, HOPX, CNOT1

Identifier: GO:0001825
Parent terms: is a anatomical structure formation involved in morphogenesis; part of blastocyst development
Child terms with annotated genes: inner cell mass cell differentiation (1); trophectodermal cell differentiation (4)
